Organism: Canis lupus familiaris
Source: Gene Ontology annotations
Aspect: cellular component
Evidence codes: IEA electronic annotation; ISS sequence or structural similarity

Genes annotated directly (1):
- STXBP2 (syntaxin binding protein 2): located in, IEA; ISS

Genes annotated directly: located in, IEA (5):
MPO, HEXA, GNS, HEXB, SNAP23

GO term: azurophil granule
Primary lysosomal granule readily stainable with a Romanowsky stain.
Identifier: GO:0042582
Synonyms: primary granule
Parent terms: is a primary lysosome; is a secretory granule
